THAPSIGARGIN
Homo sapiens, DGIdb

Targets (4):
- MTOR (mechanistic target of rapamycin kinase): DTC
- ATXN2 (ataxin 2): DTC
- HSPA5 (heat shock protein family A (Hsp70) member 5): DTC
- ATP2A1 (ATPase sarcoplasmic/endoplasmic reticulum Ca2+ transporting 1): TTD
